Set: very long-chain fatty acid metabolic process (GO:0000038)
Species: Caenorhabditis elegans
Database: WormEnrichr library GO Biological Process GeneRIF
Set type: genes linked to the term through PubMed papers that mention both

Genes (9):
elo-2, elo-5, elo-6, let-767, ndg-4, nhr-25, pept-1, sbp-1, tmem-135
